ZNF831 (zinc finger protein 831)
Homo sapiens, ChEA3 tissue library, pancreas

Content: genes co-expressed with the factor in samples of this tissue

Co-expressed genes (300):
DOCK2, GIMAP5, PIK3R5, LCP2, TBX21, RCSD1, GVINP1, GIMAP1, NKG7, GIMAP6, IL16, SNX20, NCKAP1L, SASH3, IKZF1, TAGAP, GIMAP7, ARHGAP25, APBB1IP, GZMA, PIK3CG, AIF1, MYO1G, CYTIP, DOCK8,
GIMAP4, JAML, MEOX2, ARHGEF6, CX3CR1, ABI3, GZMH, TIPE2, PRF1, AL078584.1, C19orf38, GZMB, CD48, ERG, SLA, TRAT1, FGFBP2, GNLY, CD244, LILRA1, CST7, CD52, PRKCH, EVI2B, GIMAP8,
WAS, FGR, CCL14, PLEK, PPP1R16B, RASGRP4, RASSF2, HCLS1, PTPRC, STK17B, UBASH3A, FAM78A, TFEC, TYROBP, TRAF3IP3, HCK, FYB1, RIPOR2, ZEB2, CALHM6, IRF8, NHSL2, SIGLEC9, C1orf115, AC013264.1,
FCGR3A, BCL11B, TPO, TASL, SP140, NCF1, MPEG1, CD2, PHOSPHO1, FLI1, LSP1, KLRB1, GIMAP2, MNDA, GNGT2, SPTA1, PTPRCAP, GAPT, STAP1, EPB41, AKNA, MBNL3, H4C13, LCP1, GYPC,
C1orf162, FCN1, LILRA4, NCF1B, IKZF3, MEFV, SKAP1, ARHGAP9, TMEM71, TXK, CYRIA, TNFSF8, SIGLEC17P, STK10, XXBAC-BCX360G3.2, XXBAC-BPG554J19.2, PRKCQ, TRAC, TRGC2, IL2RB, ZNF366, CLECL1, ARHGAP15, MYO1F, CASP1,
FCRL6, CD53, MEF2C, TIFAB, ZNF75A, BCL2, CEACAM3, MATK, FLACC1, BTK, FAM107A, EVI2A, CD247, CEACAM21, PTPN22, BIN2, ARHGDIB, CYBB, ANO2, FPR1, GBP5, LY86, DOK2, PREX2, IPCEF1,
NCF2, IRAG2, GMFG, THEMIS, PRKCB, CELF2, CLEC10A, HBA2, AC009950.1, LRRK2, DNASE1L3, H3C11, BCL6B, AC079325.6, SH2D1A, C11orf21, TRAK2, GPSM3, ICAM3, GAB3, CD3E, FABP4, KLF1, SIGLEC7, S100A9,
STX11, NCR3, LYN, CA1, NCF4, GYPA, FASLG, H2AC8, WDFY4, APOL3, S100A8, MORC3, GIT2, LST1, PYHIN1, H2BC14, DTHD1, SLAMF6, STK4, PSTPIP1, GPR65, IRF4, IFIT1B, AQP9, GPR174,
P2RY8, SAMSN1, ADGRE1, PIP4K2A, CXCR1, SHE, CTB-133G6.1, CCDC69, LRRC25, MPO, FCGR3B, MOB3A, BCL2A1, S100A12, SH2D3C, NFATC2, PTPN6, TRGV7, SPI1, SLAMF1, TRBC1, MYL4, RASSF3, NIN, RP11-849F2.7,
RAB8A, TRGC1, CD5L, H2AC20, ZEB1, PREX1, SMAP2, KLRC4-KLRK1, WIPF1, CD300A, P2RY10, NFATC3, TXLNB, TNMD, ARL11, H4C6, H2AC16, NFE2, HBM, H1-3, FCER1G, P2RY13, SCLT1, AC005086.3, GYPB,
ALAS2, HBA1, CD300E, NR5A1, FGL2, FAM13B, LYL1, DOCK10, SYK, FAM30C, CD37, BTLA, H2AC14, RP11-206L10.8, THEMIS2, PCMTD1, TNF, FBXW7, TCP11L2, FPR2, ARHGAP30, BANK1, SEPTIN6, PALMD, HBB,
PILRA, ADGRE3, TRIM58, MSX2P1, NCR1, BCL2L2-PABPN1, CD180, SH2D1B, TRGV8, RP11-686D22.10, CCL4, CTSW, AOAH, FGD3, FMO2, ITGA4, NLRC3, FNBP1, TKTL1, TRIM10, HLA-DPB1, CR1, JAK2, CD86, CLEC7A
